peptide crotonyltransferase activity
Schizosaccharomyces pombe, Gene Ontology annotations

Catalysis of the reaction: crotonyl-CoA + lysine in peptide = CoA + N-crotonyl-lysine-peptide.

Identifier: GO:0140064
Parent terms: is a acyltransferase activity, transferring groups other than amino-acyl groups
Aspect: molecular function
Evidence codes: IEA electronic annotation; ISS sequence or structural similarity

Genes annotated directly (2):
- gcn5 (SAGA complex histone acetyltransferase catalytic subunit Gcn5): enables, ISS; IEA
- mst1 (histone acetyltransferase, KAT5 family Mst1): enables, ISS; IEA
